Organism: Bos taurus
Source: Gene Ontology annotations
Aspect: cellular component
Evidence codes: IEA electronic annotation

Genes annotated directly (5):
- ACTB (actin beta): is active in, IEA
- KPTN (kaptin, actin binding protein): located in, IEA
- MYH10 (myosin heavy chain 10): located in, IEA
- MYO6 (myosin VI): is active in, IEA
- MYO9B (myosin IXB): is active in, IEA

GO term: postsynaptic actin cytoskeleton
The actin cytoskeleton that is part of a postsynapse.
Identifier: GO:0098871
Parent terms: is a actin cytoskeleton; is a postsynaptic cytoskeleton
